Organism: Rattus norvegicus
Source: Gene Ontology annotations
Aspect: biological process
Evidence codes: IBA biological aspect of ancestor; IEP expression pattern; IMP mutant phenotype; ISO sequence orthology

Genes annotated directly (8):
- Arnt (aryl hydrocarbon receptor nuclear translocator): involved in, IMP PMID:15492120
- Cyp27b1 (cytochrome P450, family 27, subfamily b, polypeptide 1): involved in, ISO
- Ecrg4 (ECRG4 augurin precursor): acts upstream of or within, ISO | involved in, IBA
- Ezh2 (enhancer of zeste 2 polycomb repressive complex 2 subunit): acts upstream of or within, ISO
- Phgdh (phosphoglycerate dehydrogenase): acts upstream of or within, ISO
- Rida (reactive intermediate imine deaminase A): involved in, IEP PMID:10961346
- Rpl23 (ribosomal protein L23): acts upstream of positive effect, ISO
- Smpd3 (sphingomyelin phosphodiesterase 3): acts upstream of or within, ISO

Genes annotated directly: acts upstream of negative effect, ISO (4):
Stk11, Strada, Wdr6, Zbtb17

Further genes annotated to more specific terms (5):
Zfp503 Rnf112 Gata6 Capn3 Cdk5r1

GO term: G1 to G0 transition
A cell cycle arrest process that results in arrest during G1 phase, whereupon the cell enters a specialized resting state known as G0 or quiescence.
Identifier: GO:0070314
Synonyms: establishment of cell quiescence; G1/G0 transition
Parent terms: is a cell cycle process
Child terms with annotated genes: G1 to G0 transition involved in cell differentiation (5)
